NFKB1 (mouse)
Mus musculus, Enrichr library TRANSFAC and JASPAR PWMs

Set type: genes with a predicted binding motif of a transcription factor near the promoter
Resource: http://jaspar.genereg.net/html/DOWNLOAD/

Genes (3280):
Marchf1 Septin10 Marchf11 1110038F14Rik 1110059E24Rik 1600012H06Rik 1600014C10Rik 1700003E16Rik 1700013G24Rik 1700028K03Rik 1700029H14Rik 1700066M21Rik 1700067P10Rik 2310011J03Rik 2310057J18Rik 2310061I04Rik 2410002F23Rik 2410004B18Rik 2810021J22Rik Septin3 Septin4 4831426I19RIK 4930486L24Rik 4930519G04Rik 4930523C07Rik
4930544D05Rik 4930544G11Rik 4933427D06Rik 4933427D14Rik 5031439G07Rik 5430421N21RIK Grp 5730409E04Rik 5730507C01Rik Septin6 6030468B19Rik 6430571L13Rik Marchf9 9530068E07Rik 9830107B12RIK A530016L24Rik A530064D06RIK AA415398 Aaas Aacs Aak1 Aamdc Aamp Abca3 Abcb1a
Abcb1b Abcb8 Abcc1 Abcc2 Abcc8 Abcd4 Abhd17b Abhd6 Abr Acaa1b Acaa2 Acad9 Acadsb Acan Acap2 Acap3 Acat3 Acbd3 Acer2 Ackr2 Acot1 Acp5 Acp7 Acsbg1 Acsl1
Actg1 Actg2 Actn3 Actn4 Actr1b Actr3 Acy1 Acy3 Acyp1 Ada Adam19 Adam1b Adam4 Adamts18 Adamts4 Adamtsl4 Adamtsl5 Adck1 Adcy3 Adcy6 Adcy7 Adgrb3 Adgre1 Adgre5 Adgrf2
Adgrg5 Adig Adm Adm2 Adora1 Adprh Adrb3 Aebp1 Aebp2 Afg1l Agap2 Agbl1 Agk Ago1 Agpat3 Agrp Ahcy Ahsa1 AI118078 AI607873 AI836003 AI846148 Aif1l Aifm3 AIM1
Aipl1 Ak1 Ak2 Ak4 Akap10 Akap14 Akap5 Akap7 Akip1 Akna Akr1a1 Alad Alas1 Aldh1a3 Aldh5a1 Alg12 Alkbh1 Alkbh3 Alkbh5 Alkbh6 Alox12 Aloxe3 Alpi Alx3 Alx4
Alyreffm9 Amd1 Amd2 Amh Amigo2 Ammecr1l Amotl1 Amz2 Anapc1 Anapc7 Ank1 Ankhd1 Ankk1 Ankmy1 Ankra2 Ankrd1 Ankrd17 Ankrd24 Ankrd27 Ankrd29 Ankrd34a Ankrd34b Ankrd37 Ankrd52 Anks1
Ano1 Ano5 Antxrl Anxa4 Aox2 Ap1g2 Ap1s2 Ap2a1 Ap4b1 Aph1a Aplf Apln Aplnr Aplp1 Apoa2 Apoa4 Apoa5 Apob Apobec2 Apobec4 Apoc2 Apoe Apol11b Apol7c Aqp1
Aqp6 Aqp8 Arap1 Arap3 Areg Arf4 Arfgap3 Arfgef1 Arfip1 Arfip2 Arg2 Arhgap12 Arhgap18 Arhgap24 Arhgap35 Arhgap45 Arhgap6 Arhgap8 Arhgef1 Arhgef15 Arhgef2 Arhgef25 Arhgef4 Arhgef40 Arhgef6
Arid2 Arid3a Arid5a Arih2 Arl2bp Arl4c Arl5b Arl5c Arl6ip4 Arl8a Armc10 Arpc4 Arpin Arpp19 Arpp21 Arrb2 Dok1 Arx Asap1 Asb8 Asic2 Asic3 Asphd1 Asxl1 Asxl3
Atad1 Tat Atat1 Atg16l2 Atg2a Atl1 Atl2 Atm Atp10a Atp10d Atp11c Atp13a2 Atp1a1 Atp1a3 Atp1b1 Atp23 Atp2a1 Atp2a2 Atp2a3 Atp2b1 Atp4a Atp5mf Atp5mj Atp5pf Atp6v0a2 Atp6v0e2
Atp6v1e2 Atp9a Atp9b Atpaf1 Atpaf2 Atpsckmt Atrnl1 AU015228 AU018091 AU023871 AU040320 Auh Aup1 Auts2 Avil Avpi1 AW555464 Aym1 Azgp1 B2m B3galnt2 B3gnt7 B3gnt8 B3gnt9 B4galnt1
B4galnt3 Babam2 Bach1 Bad Bahd1 Bak1 Bambi Banf1 Bank1 Bard1 Barhl1 Barhl2 Baz1a Bbs7 BC003965 BC005764 BC018242 BC021614 BC021891 BC024139 BC026782 BC031353 BC051628 BC053749 BC068281
BC100451 BC125332 Bcam Bcan Bcap31 Bcdin3d Bcl2l11 Bcl2l13 Bcl3 Bcl9l Bco1 Bco2 Bcor Bcorl1 Bdh2 Bdkrb1 Begain Bend6 Bglap3 Bhlhe41 Bhmt2 Bicc1 Bicd2 Bid Bin1
Birc2 Birc3 Blmh Bloc1s2 Bmal2 Bmp1 Bmp2 Bmp4 Bnc2 Bnipl Boc Bok Borcs5 Borcs8 Bpi Bpifb6 Brd2 Bricd5 Brinp2 Brox Brsk1 Bscl2 Bst1 Btg1c Btg3
Btnl2 BY080835 C030006K11Rik C130050O18Rik C1d C1qb C1ql2 C1ql4 C1qtnf12 C1qtnf5 C1qtnf6 C230096C10RIK C3 C4a C4b C5ar2 C9 Ca10 Ca14 Ca2 Ca8 Cables2 Cabp2 Cabyr Cacfd1
Hpca Cacna1c Cacna1e Cacna1g Cacna2d3 Cacna2d4 Cacng6 Cad Cadm4 Calcb Calcoco1 Cald1 Calhm1 Caln1 Calr Camk1d Camk2a Camk2n1 Camkk2 Camkv Camsap3 Camta1 Canx Capg Capn11
Capn13 Capn5 Capn7 Capns1 Cpb2 Card14 Card9 Carmil3 Carnmt1 Cartpt Caskin2 Casp1 Casp4 Casz1 Cavin1 Cbfb Cbll1 Cbln3 Cbr4 Cbx4 Cbx5 Cbx8 Ccdc106 Ccdc107 Ccdc117
Ccdc120 Ccdc122 Ccdc127 Ccdc137 Ccdc14 Ccdc142 Ccdc146 Ccdc148 Ccdc167 Ccdc24 Ccdc27 Ccdc39 Ccdc50 Ccdc57 Ccdc6 Ccdc61 Ccdc71 Ccdc78 Ccdc80 Ccdc82 Ccdc92b Ccin Ccl1 Ccl20 Ccl27a
Ccl27al Ccl27b Ccl5 Ccnd2 Ccne2 Ccnk Ccr6 Ccrl2 Cct5 Cd151 Cd177 Cd209b Cd209g Cd276 Cd300lb Cd37 Cd38 Cd5 Cd70 Cd74 Cd82 Cd83 Cd84 Cdc14a Cdc23
Cdc26 Cdc42bpa Cdh16 Cdh2 Cdh22 Cdhr3 Cdhr5 Cdk1 Cdk12 Cdk17 Cdk2ap1 Cdkl3 Cdkl5 Cdnf Cdyl Ceacam2 Ceacam3 Cebpd Celf2 Cemip2 Cep250 Cep68 Cep70 Cep76 Cep85
Cercam Cers4 Ces2a Cfap144 Cfap157 Cfap161 Cfap206 Cfap221 Cfap43 Cfap61 Cfb Cfi Cgas Cggbp1 Cgn Chadl Chaf1b Champ1 Chchd2 Chchd5 Chd1l Chga Chi3l1 Chmp2b Chst3
Chst8 Chtf8 Chtop Ciao2a Cib4 Cidec Cilk1 Cimap1a Cimap3 Cirsr Ckm Cks2 Clasp2 Clcn1 Clcn2 Clcn3 Cldn10 Cldn12 Cldn15 Cldn19 Cldn24 Cldn4 Clec10a Clec11a Clec12b
Clec4f Clic4 Clmb Clock Cmas Cmip Cmtm2b Cnih3 Cnot2 Cnot6 Cnot7 Cnpy2 Cntn1 Cntnap1 Cntnap4 Cntrob Coa3 Cog8 Col11a2 Col14a1 Col16a1 Col18a1 Col20a1 Col22a1 Col26a1
Col4a4 Col4a5 Col4a6 Col5a1 Col6a4 Col6a5 Col9a2 Colec11 Commd7 Comt Coro1c Cox4i1 Cox7a1 Cox7b Cox7c Coxfa4l3 Cpeb4 Cplx2 Cpne1 Cpne2 Cpne3 Cpne6 Cpt2 Cpxcr1 Cpxm2
Cpz Crabp1 Crb2 Crb3 Creb1 Creb3l1 Crebzf Creld2 Crhbp Crip1 Crispld1 Crispld2 Crmp1 Crnkl1 Crtam Crtc2 Cryab Crybb1 Crygd Cryge Crygn Cse1l Csf2 Csf2rb Csf3
Csk Csnk1g2 Csnk2a1 Csrnp1 Csrp2 Csrp3 Cstad Cstb Cstf1 Cstpp1 Scp2 Ctdspl2 Ctnna3 Ctps2 Ctsd Cttnbp2nl Ctxn1 Ctxn3 Cuedc2 Cwf19l1 Cx3cl1 Cxcl1 Cxcl15 Cxcl5 Cxcl9
Cxcr1 Cxcr5 Cxxc5 Cyb5r3 Cyba Cyfip2 Cyld Cyp2a4 Cyp2a5 Cyp2b10 Cyp2b19 Cyp2b23 Cyp2c54 Cyp2t4 Cyp39a1 Cyp3a59 Cyp4f37 CYPT10 Cypt4 CYPT9 Cyrib Cyth2 Cyyr1 D430041D05Rik D630045J12Rik
Dab1 Dab2ip Dact2 Dagla Daglb Dalrd3 Dapp1 Dars2 Dbndd2 Dbp Dcaf10 Dcaf5 Dcbld1 Dclk1 Dcn Dcp1a Dcp2 Dcpp2 Dcpp3 Dcst1 Ddah2 Ddc Ddit3 Ddr1 Ddx1
Ddx24 Ddx60 Def6 Defa25 Defa27 Defa28 Defa40 Defb1 Defb10 Defb2 Defb25 Defb29 Defb46 Defb6 Defb9 Dennd3 Dennd4a Dennd4b Deptor Dera Derl2 Desi1 Dgat1 Dgkz Dhrs13
Dhx29 Dhx38 Dido1 Dimt1 Dis3l Disp3 Dkk4 Dlat Dleu7 Dlg4 Dlgap2 Dlgap3 Dlgap4 Dll1 Dll4 Dlx3 Dlx4 Crp Dmgdh Dmkn Dmrt2 Dmrt3 Dmrtc2 Dnaaf19 Dnaaf6
Dnai2 Dnaja1 Dnaja3 Dnaja4 Dnajb2 Dnajc22 Dnajc28 Dner Dnlz Dnm1 Dnm3 Dnmt1 Dock6 Dok3 Dpp10 Dpp6 Dpp9 Dppa5a Dpy19l3 Dqx1 Drap1 Drc10 Drc11 Drd1 Drd2
Drosha Dscaml1 Dsel Dstn Dtl Dtnbp1 Dusp15 Dusp19 Dusp2 Dusp22 Dusp4 Dusp5 Dusp8 Dux Dvl2 Dym Dync2li1 Dynlt1b Dynlt1c Dynlt1f Dynlt2a2 Dynlt2a3 Dynlt5 E2f7 E4f1
Rho Eaf2 Ebf4 Ebi3 Ebna1bp2 Ebpl Ece2 Eda Eddm3b Edem1 Edn2 Ednrb Eea1 Eef1g Eef2k Efcab3 Efhb Efhd1 Efl1 Efna2 Efna4 Egfl8 Egr1 Egr3 Egr4
Ehbp1l1 Ehf Lbp Ehmt2 Eid2 Eif1a Eif1ad Eif1b Eif3b Eif3c Eif3i Eif3k Eif3m Eif4a1 Elac2 Elfn1 Elfn2 Ell Elmod3 Eln Elovl4 Emc8 Eme1 Emilin1 Eml5
Emp3 Enah Endov Enkd1 Eno3 Enox1 Enpp1 Entpd2 Entpd3 Entpd6 Entrep2 Epb41l1 Epb41l3 Epcip Epha3 Epha7 Ephb1 Ephb3 Ephb4 Eppk1 Erbb2 Eri2 Eri3 Ero1a Ero1b
Erv3 Esco1 Esco2 Esp31 Etfa Etl4 Etnk1 Etnk2 Ets1 Evl Evpl Exo1 Exoc3l4 Exoc4 Exosc7 Exosc9 Eya1 Ezr F13a1 F2r Faap20 Fads2 Fads3 Fam107a Fam124b
Fam162a Fam168a Fam168b Fam169a Fam174c Fam177a Fam177a2 Fam178b Fam185a Fam187a Fam20c Fam216a Fam234b Fam241b Fam243 Fam24a Fam32a Fam43b Fam47e Fam53b Fam78b Fam81a Fam91a1 Fancf Fas
Fastkd3 Fbln7 Fbxl12 Fbxl13 Fbxl15 Fbxl21 Fbxo36 Fbxo43 Fbxo48 Fbxo7 Fbxo9 Fbxw16 Fbxw7 Fcgbp Fcgr2b Fchsd1 Fchsd2 Fcmr Fcrl5 Fcsk Fdxr Fech Ferd3l Fermt2 Fez2
Fgd3 Fgf11 Fgf12 Fgf17 Fgf18 Fgf2 Fgf4 Fgf8 Fgfrl1 Fgg Fgr Fhip2a Fhl4 Fibcd1 Fignl1 Filip1 Fjx1 Fkbp1b Fkrp Flt4 Flvcr1 Fmnl1 Fmo2 Fnbp1 Fnd3c2
Fndc3b Fndc8 Fosb Fosl1 Fosl2 Foxd2 Foxe3 Foxh1 Foxi2 Foxj1 Foxj2 Foxl1 Foxl3 Foxn4 Foxo6 Foxp1 Foxp2 Foxr2 Foxred1 Frg1 Frmd4a Fscn1 Fsd1l Fst Fstl4
Ftdc1 Ftl1 Ftl2-ps Fubp3 Fus Fut4 Fv1 Fxr1 Fxyd7 Fzd10 Fzd2 Fzd3 Fzr1 G3bp2 Gab3 Gabrb3 Gabre Gabrg1 Gabrg3 Gak Gal3st1 Gale Galk2 Galnt1 Galnt10
Galnt9 Garin1a Gars1 Gas2l1 Gata4 Gatad2a Gbp10 Gbp6 Gcsam Gdap1l1 Gdf1 Gdf15 Gemin7 Ggn Ggnbp2 Ghrhr Ghsr Gigyf2 Gimap1 Gins2 Gipc1 Gipc3 Git2 Gja5 Gjb1
Gjb3 Gjb4 Gjc1 Gjc2 Gjd2 Gkap1 Gla Glb1l2 Glcci1 Gli2 Glipr1l2 Glipr2 Glis2 Gls2 Glyctk Cycs Gm10439 Gm12253 Gm136 Gm14461 Gm15080 Gm15097 Gm15107 Gm15127 Gm1587
Gm2058 Gm21953 Gm3336 Gm3604 Gm3696 Gm4736 Gm4922 Gm527 Gm5820 Gm6034 Gm6222 Gm7073 Gm815 Gmds Gmeb1 Gmfg Gmip Gna15 Gnai3 Gnal Gnat2 Gnb1 Gnb3 Gnb4 Gng2
Golga7 Golm2 Gorab Gosr2 Got1 Got1l1 Gp5 Gpalpp1 Gpatch3 Gpbp1 Gpc4 Gphn Gpn1 Gpn3 Gpr137 Gpr146 Gpr158 Gpr160 Gpr173 Gpr176 Gpr18 Gpr19 Gpr25 Gpr50 Gpr61
Gpr87 Gprc5b Gprc5c Gprc6a Gprin1 Gps2 Gramd1a Grap Gria1 Gria3 Grifin Grik3 Grin3a Grip1 Gripap1 Grk1 Grk2 Grk3 Grm7 Grm8 Grtp1 Grxcr1 Gsc Gsc2 Gsdma2
Gsdmd Gse1 Gsn Gstm1 Gstm2 Gstm5 Gsto1 Gsto2 Gstt1 Gstt3 Gsx1 Gtf2a2 Gtf2e1 Gtf2h2 Gtf2h3 Gtpbp1 Gtpbp8 Gtsf1l Gucd1 Guk1 Gulo Gxylt1 Gzf1 Gzmm H1f0
H1f2 H1f7 H1f9 H2-Ab1 H2-D1 H2-K1 H2-M2 H2-M3 H2-Q10 H2-Q2 H2-Q4 H2-Q6 H2-Q7 H2-Q8 H2-Q9 H2-T13 H2ab1 H2bw2 H4c16 Habp4 Hand2 Hapln3 Hapln4 Harbi1 Has3
Hbb-bh1 Hcn2 Hcn4 Hcrtr1 Hcrtr2 Hdac11 Hdc Helz Hemgn Hes1 Hes3 Hexd Hexim2 Heyl Hfe Hgsnat Hhipl1 Hipk3 Hirip3 Hivep1 Hmbs Hmgcs2 Hmgn1 Hmgn2 Hmgxb3
Hmx3 Hnrnpa2b1 Hnrnpf Hnrnph2 Hnrnph3 Hnrnpr Hoatz Homer3 Hook3 Hopx Hoxa11 Hoxa13 Hoxa3 Hoxb13 Hoxb2 Hoxb3 Hoxb6 Hoxb8 Hoxc12 Hoxc6 Hoxc8 Hoxd3 Hpn Hprt1 Hps1
Hps3 Hps4 Hr Hrc Hrh3 Hs3st6 Hs6st2 Hs6st3 Hsd11b2 Hsp90ab1 Hspa5 Hspb8 Htr2a Hunk Huwe1 Hvcn1 Hyal2 Hydin Hyi Icam5 Ide Idh1 Iffo1 Ifi213 Ifi30
Ifit1 Ifit1bl1 Ifit2 Ifit3 Ifitm2 Ifnar2 Ifnb1 Ifngr2 Ifnl2 Ifnl3 Ifnlr1 Ifnz Ift122 Ift52 Ift70a1 Ift74 Igbp1 Igdcc4 Igf1r Igf2 Igfals Igfbp5 Igfbp6 Iglon5 Igsf5
Igsf9 Ikzf1 Ikzf5 Il10ra Il10rb Il11ra2 Il11ra3 Il12a Il13ra1 Il15 Il15ra Il17c Il17ra Il17re Il18bp Il19 Il1rapl2 Il1rn Il23a Il27 Il2ra Il3ra Il4i1 Il4i1b Il6st
Ildr1 Immp2l Impa2 Impdh1 Inf2 Ing2 Inha Inka2 Ino80d Ino80e Inpp5d Inpp5j Insm2 Insyn1 Ints11 Ints3 Ints7 Invs Ipcef1 Ipo5 Ippk Iqcf4 Iqcf6 Iqck Iqgap1
Iqgap2 Irak2 Irak4 Irf1 Irf2bpl Irf5 Islr2 Ism1 Isoc2b Itga10 Itga4 Itga5 Itga8 Itgae Itgb3 Itih5 Itm2b Itpa Itpk1 Itpripl1 Iyd Izumo1 Izumo1r Izumo2 Jade2
Jag1 Jag2 Jagn1 Jak1 Jak2 Jak3 Jdp2 Jph3 Jph4 Jpt2 Jrkl Jtb Junb Kansl1l Kat5 Katna1 Kazn Kcnab3 Kcnb1 Kcnc1 Kcnd1 Kcne3 Kcng3 Kcng4 Kcnh2
Kcnh8 Kcnip1 Kcnip3 Kcnj10 Kcnj11 Kcnj12 Kcnj5 Kcnk10 Kcnk7 Kcnk9 Kcnmb4 Kcnn2 Kcnq2 Kcnq3 Kcns1 Kcnt1 Kcnt2 Kctd18 Kctd21 Kctd5 Kdelr3 Kdg4 Kdm1b Kdm2a Khk
Khnyn Kif13b Kif15 Kif3a Kif4 Kiss1r Kl Klc1 Klf4 Klhdc9 Klhl25 Klhl36 Klk10 Klk1b22 Klk1b3 Klk4 Klk9 Klrb1f Klrc2 Klrc3 Klrg1 Kmt2a Kmt2e Kmt5b Kmt5c
Kncn Kndc1 Krcc1 Kremen2 Krt15 Krt2 Krt4 Krt6b Krt71 Krt79 Krt80 Krt82 Krt88 Krt90 Krtap10-20 Krtap13-1 Krtap4-8 Krtcap2 Krtcap3 Ky L3mbtl2 Lacc1 Lalba Lamp1 Lamp3
Lancl1 Laptm5 Lasp1 Layn Lbr Lca5 Lcat Lce1a2 Lclat1 Lcn12 Nrl Lcorl Lctl Ldah Ldc1 Ldlrad1 Ldlrad4 Leap2 Leng9 Letm1 Lgi2 Lgmn Lhb Lhfpl1 Lhfpl4
Lhx3 Lhx4 Lhx5 Lhx8 Lhx9 Lilra5 Lilrb4b Lima1 Lime1 Limk1 Lin28a Lin37 Lin54 Lin7a Lin9 Lipc Litaf Llgl2 Lmna Lmntd2 Lmo2 Lmod1 LOC100271928 LOC547349 Lonrf1
Lonrf3 Loxl4 Lpar1 Lpcat3 Lpin2 Lrch3 Lrfn5 Lrg1 Lrmda Lrp1 Lrp11 Lrp12 Lrp4 Lrp8 Lrrc24 Lrrc27 Lrrc38 Lrrc39 Lrrc46 Lrrc63 Lrrc73 Lrrc8b Lrrc8c Lrrc8d Lrrfip1
Lrrn1 Lta Ltbp1 Ltbp4 Ltc4s Ltk Ltn1 LTO1 Lurap1 Luzp4 Lxn Ly6e Ly6g6c Ly6g6e Ly6h Ly9 Lypd2 Lypd3 Lypd4 Lypd5 Lypd6b Lyrm4 Lyrm9 Lyset Lyzl4
Lyzl6 Mab21l3 Mab21l4 Macf1 Macir Macroh2a1 Mad2l2 Madcam1 Maea Mafb Mageb11 Mageb3 Mageb6b1 Magec2 Magi1 Magt1 Majin Mak16 Mal Malsu1 Maml3 Man1a Man1c1 Maneal Map1b
Map2k5 Map3k11 Map3k7cl Map4k2 Map6 Map7d3 Mapk14 Marcks Mark1 Mark4 Mars1 Matcap1 Maz Lpcat4 Mbtd1 Mc2r Mcc Mcee Mcm3 Mcm5 Mcm7 Mctp2 Mdga1 Mecp2 Med11
Med30 Mef2d Megf9 Meioc Meis1 Melk Memo1 Mettl1 Mettl15 Mettl16 Mettl24 Mettl26 Mfap1b Mfn1 Mfng Mfsd6 Mfsd6l Mgat4a Mgp Mia2 Mib1 Micall1 Micu1 Mideas Cblif
Miip Mill1 Mindy2 Miso1 Mix23 Mkln1 Mkrn2os Mkrn3 MLL2 Mlx Mlxip Mmp12 Mmp17 Mmp2 Mmp27 Mmrn2 Mn1 Moap1 Mob3c Mocos Mocs1 Mgat1 Morc3 Mov10 Mpc2
Mpdz Mphosph10 Mrgprd Mrgpre Mrgprx1 Mrpl14 Mrpl16 Mrpl21 Mrpl28 Mrpl39 Mrpl41 Mrpl42 Mrpl44 Mrpl46 Mrpl47 Mrps11 Mrps2 Mrps31 Mrps6 Mms19 Ms4a1 Ms4a5 Ms4a6c Msantd5f1 Msantd5f6
Msantd5f7 Msh5 Msi1 Mslnl Msrb1 Mst1r Mt1 Mt3 Mta3 Psap Mtf1 Mtfmt Mthfs Mtmr11 Mtmr12 Mtmr14 Mtmr4 Mtnap1 Mtrex Mtrfr Mtrr Mturn Mtx1 Muc13 Muc4
Musk Mustn1 Mutyh Mxd3 Mxra7 Mxra8 Myadm Mybl2 Mybph Mycl Myd88 Myl10 Myl3 Myl4 Myl6 Mymk Myo18a Nmi Myo1e Myo1c Myo1d Myo1g Myo7a Myom1 Myom3 Mypop Mzb1
N28178 N4bp2l1 Naaladl1 Naca Naip5 Nap1l5 Naprt Napsa Nars1 Nasp Ncan Ncapg Ncaph2 Ncbp1 Nceh1 Nck2 Nckap5 Ncmap Ncoa3 Ncor1 Ndrg2 Ndufa13 Ndufaf3 Ndufb2 Ndufs2
Ndufs8 Ndufv2 Nedd1 Nedd4l Nek3 Nek6 Neo1 Neu1 Neurl1a Neurl1b Neurod2 Nexn Nf1 Nfasc Nfatc1 Nfatc2 Nfatc4 Nrf1 Nfia Nfib Nfic Nfil3 Nfix Nfkb2 Nfkbia
Nfkbib Nfkbid Nfkbie Nfkbiz Ngfr Nherf1 Nherf2 Nhp2 Nhs Niban1 Niban2 Nid2 Nin Ninl Nip7 Nipal1 Nipsnap1 Nipsnap3a Nisch Nkain1 Nkg7 Nkiras1 Nkpd1 Nkx2-6 Nlrp3
Nlrp4a Nlrp4e Nme1 Nme6 Noct Nod2 Nol4l Nop58 Nos1ap Nos2 Notch2 Noxa1 Npas1 Npas4 Npc1l1 Npepl1 Nphs2 Cnp Nptx1 Nptx2 Npy Npy1r Nr2f1 Nr2f6 Nr3c1
Nr3c2 Nr4a1 Nr4a2 Nr5a2 Nradd Nrg3 Nrip2 Nrxn2 Nsa2 Nsd2 Nsg1 Nt5c Nt5c1a Nt5c2 Ntn1 Ntn5 Ntsr1 Nuak2 Nub1 Nucb1 Nucb2 Nudt14 Nudt16 Nudt16l2 Nudt22
Nudt9 Nufip2 Nup214 Nup58 Nup62 Nup62cl Nusap1 Nxph1 Nyap1 Nynrin Oaf Oas1b Oas1c Oas1f Obox1 Obox2 Obox7 Obscn Obsl1 Ocln Odad1 Oip5 Olfm4 Olfml2b Olig1
Omt2b Opn1sw Oprd1 Optc Optn Or10ak7 Or10al3 Or10am5 Or10p22 Or11g1 Or11g2 Or11g24 Or11g26 Or11g27 Or11g7 Or11h23 Or11h7 Or12j2 Or13a1 Or13a21 Or13c7c Or13p8 Or1af1 Or1b1 Or1e25
Or1j16 Or1j4 Or1l8 Or1r1 Or2ak4 Or2at1 Or2w6 Or4a68 Or4a75 Or4c103 Or4c109 Or4c112 Or4c114 Or4c124 Or4c35 Or4e2 Or51i1 Or51i2 Or51q1c Or52e15 Or52e7 Or52h9 Or52i2 Or52p2 Or55b4
Or56b35 Or5ac21 Or5ae2 Or5al1 Or5ap2 Or5au1 Or5b120 Or5d43 Or5g27 Or5p70 Or5t16 Or5t9 Or5w13 Or5w19 Or6b13 Or6b2 Or6b2b Or6b9 Or6c38 Or6z3 Or7e176 Or8b57 Or8c8 Or8g17 Or8g4
Or8k17 Orai2 Osbpl11 Osbpl5 Ost4 Ovol2 Oxct1 Oxgr1 Oxld1 P3h3 P3h4 P4ha3 Pacc1 Pacs2 Pacsin1 Pacsin2 Pacsin3 Padi2 Pak1ip1 Pakap Palb2 Palm Pals2 Pam Pank1
Paox Papola Pag1 Papss2 Paqr4 Pard3b Pard6a Pard6b Parp14 Parpbp Parva Parvb Parvg Pate12 Pax1 Pax5 Pbld2 Pcbp1 Pcbp3 Pcbp4 Pcdh1 Pcdh10 Pcdh15 Pcdh17 Pcdh9
Pcdhb9 Pcdhgc3 Pcf11 Pcgf2 Pcgf5 Pcnt Pcnx3 Pcsk6 Pcsk7 Pcsk9 Pcyox1 Pdcd1 Pdcd1lg2 Pdcd7 Pdcl Pdcl3 Pde10a Pde1c Pde2a Pde3a Pde4a Pde5a Pde6b Pdf Pdgfc
Pdgfra Pdha1 Pdia2 Pdia5 Pdia6 Pdlim4 Pdlim5 Pdp1 Pdpn Pdxk Pdxp Pdzd11 Pdzd2 Pdzd9 Pebp1 Peg3 Pelo Per1 Per3 Pex11a Pex26 Pex5 Pfdn4 Pfdn5 Pfn1
Pgap4 Pgbd1 Pgcka1 Pggt1b Pglyrp4 Pgm3 Phactr3 Phactr4 Pheta1 Pheta2 Phex Phf1 Phf11 Phf12 Phf6 Phldb1 Phpt1 Phyhipl Pidd1 Pierce1 Pigg Pigh Pigl Pigv Pih1d2
Pik3c3 Pik3r1 Pik3r2 Pik3r3 Pip4k2a Pitpnm1 Pitx2 Piwil1 Pkd1l3 Pkib Pkig Pklr Pkmyt1 Pkp4 Pla2g12a Pla2g12b Pla2g2c Pla2g4b Pla2g4c Pla2g4f Pla2g5 Pla2r1 Plac1 Plaur Plcd1
Plce1 Plcl2 Pld3 Pld5 Plec Plek2 Plekha1 Plekha7 Plekhg3 Plekho1 Plpp4 Plppr1 Plppr5 Pls3 Plscr2 Plscr5 Pltp Plxdc1 Plxnb1 Pmepa1 Pmm1 Pmpcb Pnkd Pnkp Pnma2
Pnma5 Pnma8b Pnpla1 Pnpla2 Pnpla3 Pnpla5 Pnpla6 Pnpla7 Pofut4 Poglut1 Polr1b Polr1f Polr1g Polr2e Polr2h Polr2k Polr2l Polr3k Pomc Pop1 Popdc1 Popdc2 Pou4f2 Ppdpf Ppef1
Ppfia3 Ppfia4 Ppfibp2 Ppif Ppil1 Ppm1h Ppm1m Ppp1ca Ppp1r12a Ppp1r14b Ppp1r14bl Ppp1r16a Ppp1r16b Ppp1r18 Ppp1r1a Ppp1r2 Ppp1r36 Ppp4r3b Ppp6r1 Ppt2 Prag1 Pramel48 Pramel57 Pramex1 Prb1b
Prb1c Prdm2 Prex2 Prickle2 Prickle3 Prkab2 Prkag1 Prkar1b Prkcd Prl8a1 Prl8a2 Prnd Prok2 Prom1 Proser2 Prpf31 Prph Prr12 Prr13 Prr14 Prr15l Prr16 Prr29 Prr3 Prr5l
Prrc2b Prrt2 Prrx2 Prss12 Prss28 Prss43 Prss50 Prss8 Prtn3 Psd Psg17 Psg18 Psg19 Psg20 Psg22 Psg23 Psg26 Psg27 Psg28 Psmb10 Psmd8 Psme1 Psme3ip1 Psme4 Psmf1
Psmg2 Pspc1 Pspn Psrc1 Ptafr Ptbp1 Ptgdr Ptgds Ptgfrn Ptgr2 Ptgs2 Pth1r Pth2r Pthlh Ptk7 Ptp4a2 Ptp4a3 Ptpn11 Ptpn13 Ptpn2 Ptpn23 Ptpn5 Ptprj Ptprm Ptprt
Pttg1ip Pus1 Pvr Pwp2 Pwwp2b Pwwp4d Pxk Pycard Qng1 Qpct Qpctl R3hdm2 Rab10 Rab11fip3 Rab15 Rab17 Rab20 Rab25 Rab33a Rab34 Rab37 Rab3d Rab43 Rab5if Rabep2
Rabgef1 Rabl3 Rack1 Rad23b Rad51d Rad9a Raet1b Raet1c Raet1d Raet1e Rala Ralgapa1 Ralyl Ramp1 Rap1gap2 Rap2c Rapgef4 Rapgef6 Rara Rarb Rarg Rasa2 Rasa4 Rasgrp2 Rasl10b
Rasl12 Rassf1 Rassf3 Rassf5 Rassf7 Rbbp4 Rbis Rbl1 Rbm17 Rbm19 Rbm24 Rbm27 Rbm38 Rbms3 Rcc1 Rcl1 Rcor1 Rcor2 Rd3 Rdx Reep2 Reg3g Rel Rell1 Reln
Relt Rem1 Rem2 Rerg Retreg1 Retreg3 Retsat Rev3l Rex1bd Rexo2 Rexo5 Rfk Rfx2 Rfx4 Rgs20 Rgs22 Rgs9 Rgs9bp Rhbdl2 Rhbg Rhd Rhoa Rhox8 Rida Ring1
Rinl Riok1 Ripor1 Rita1 Rlbp1 Rmnd1 Rmnd5a Rnase1 Rnase13 Rnaseh2b Rnd1 Rnd3 Rnf122 Zfp36 Rnf144a Rnf166 Rnf167 Rnf208 Rnf38 Rnf6 Rnpep Robo2 Rock2 Ropn1 Rora
Rorc Rpl29 Rpl31 Rpl4 Rpl7 Rpl7a Rprd1a Rps10 Rps23 Rps23-ps1 Rrad Rreb1 Rrm1 Rrp15 Rrp8 Rsl1 Rsph14 Rspo1 Rspry1 Rtbdn Rtkn Rtl4 Rtn4 Rtn4rl1 Rubcnl
Rufy1 Runx1 Runx1t1 Runx2 Ruvbl2 Rwdd2a Rwdd4a Ryk Ryr1 S100a10 S100a14 S100a2 S1pr1 Sac3d1 Sack1c Sall1 Sall3 Samd1 Samd4 Samd5 Sap30l Sash1 Satb1 Saxo5 Sds
Sbf2 Sbk2 Sbno1 Sbp Scai Scap Scarf2 Scd3 Scgb1a1 Schip1 Scn10a Scnn1b Scrn1 Scrn3 Sct Scyl2 Sdc2 Sdc3 Sdf2 Sdhaf3 Sec31b Sec61b Sectm1b Seh1l Sema3a
Sema3b Sema4a Sema4c Sema5a Sema6b Senp1 Senp3 Sla Serbp1 Serf2 Serinc2 Serinc5 Serpina1a Serpina1c Serpina1f Serpina3b Serpina3f Serpina3g Serpinb1c Serpine2 Serpinf2 Serpinh1 Sertad4 Sestd1 Setd5
Sez6l Sf3b1 Sfn Sfr1 Sfswap Sgca Sgce Sgk3 Sgo1 Sgpl1 Sh2b3 Sh2d1b1 Sh2d2a Sh2d3c Sh3gl2 Sh3rf3 Shank3 Shc1 Shc2 Shd She Shisa2 Shisal1 Shprh Shq1
Shroom3 Siah1a Sik2 Sin3a Sipa1 Sipa1l1 Siral2 Sirt1 Sirt2 Sirt4 Sirt6 Six6 Ski Skil Skint1 Skint11 Skor1 Slc14a2 Slc15a1 Slc15a3 Slc16a12 Slc16a5 Slc17a5 Slc18a3 Slc19a2
Slc19a3 Slc1a1 Slc1a4 Slc1a7 Slc22a15 Slc22a7 Slc24a3 Slc25a11 Slc25a23 Slc25a25 Slc25a27 Slc25a54 Slc26a10 Slc26a4 Slc28a1 Slc2a1 Slc2a13 Slc30a3 Slc34a1 Slc34a3 Slc35a4 Slc35b2 Slc35b3 Slc35c1 Slc35d1
Slc35d2 Slc35d3 Slc35g1 Slc35h1 Sat2 Slc38a8 Slc39a1 Slc39a13 Slc39a4 Slc43a1 Slc52a3 Slc60a2-ps1 Slc66a1 Slc68a1 Slc6a15 Slc6a2 Slc7a10 Slc7a11 Slc7a1 Slc8b1 Slco2b1 Slco5a1 Slf1 Slf2 Slfn2
Slfn8 Slfn9 Slirp Slit3 Slitrk3 Slk Smad4 Smad5 Smap2 Smarca2 Smarcc2 Smarce1 Smg7 Smim11 Smim14 Smim15 Smim20 Smim48 Smoc1 Smpd4 Smtnl2 Smyd5 Snai1 Snai3 Snap91
Sned1 Snrnp25 Snrnp70 Snrpb Snrpd3 Sntb1 Snx1 Snx22 Snx31 Soat2 Socs1 Socs2 Socs3 Sod1 Sod3 Sorbs1 Sorcs2 Sorcs3 Sorl1 Sort1 Sos1 Sowahc Sowahd Sox18 Sox21
Sp140 Sp3 Sp6 Sp7 Spag7 Spata18 Spata25 Spata9 Spatc1 Spats1 Spcs2 Spdya Spef1l Spem1 Spg7 Spi1 Spib Spin2d Spin4 Spink14 Spmap2 Spmip4 Spred3 Spryd7 Spsb4
Src Srebf1 Add1 Srebf2 Srf Srpra Srpx Srrd Srsf10 Ssbp2 Ssbp3 Ssh1 Sstr5 Ssu2 Ssxb3 St3gal2 St3gal3 St3gal5 St3gal6 St6galnac6 Stab1 Stac Stag2 Stag3 Stard4 Stard6
Stard7 Stat2 Stat3 Stat4 Stat5a Stat5b Stimate Stk10 Stk11ip Stk16 Stk26 Stk32b Stk32c Stn1 Stox2 Stpg4 Stra6 Stra8 Strada Stx12 Stx2 Stx4a Stx7 Stxbp1 Styxl2
Sub1 Sucla2 Sugt1 Sult2b1 Sult4a1 Sult6b1 Sun5 Supt16 Supt3 Supt7l Surf1 Surf6 Susd2 Suv39h2 Sv2a Swap70 Swi5 Swt1 Sybu Syde1 Syk Synb Syndig1l Syngr1 Syngr4
Synj1 Synj2 Syt1 Syt16 Syt8 Sytl1 T Taar2 Taar7f Taf10 Taf11 Taf1a Taf7 Taf9b Tafa4 Tal2 Tamalin Tamm41 Taok3 Tapbp Tardbp Tas2r126 Tas2r137 Tax1bp1 Tbc1d10a
Tbc1d10c Tbc1d22b Tbcd Tbx4 Tbx5 Tbxa2r Tcaf1 Tcaf2 Tcea3 Tceal1 Tceal6 Tcf15 Tcof1 Tcstv3 TCTE3 Tdrd6 Tead3 Tead4 Tektip1 Tent5a Terf1 Terf2ip Tert Tex101 Tex19.1
Tex19.2 Tex264 Tex9 Tfcp2l1 Tfeb Tg Tgfb1i1 Tgif1 Tgm6 Thbd Thbs3 Thoc6 Thop1 Thra Thsd7b Thumpd1 Tia1 Ticam1 Timm10b Timm21 Timm23 Timmdc1 Tinagl1 Tjap1 Tle2
Tlr11 Tlr2 Tlr5 Tm7sf2 Tmbim6 Tmc4 Tmco6 Tmed7 Tmeff2 Tmem102 Tmem106a Tmem121b Tmem125 Tmem127 Tmem130 Tmem132b Tmem132c Tmem132d Tmem141 Tmem143 Tmem147 Tmem150c Tmem151a Tmem151b Tmem158
Tmem167b Tmem17 Tmem170 Tmem171 Tmem18 Tmem184a Tmem190 Tmem192 Tmem198b Tmem200a Tmem203 Tmem217 Tmem221 Tmem229a Tmem234 Tmem240 Tmem247 Tmem255a Tmem41b Tmem44 Tmem52 Tmem54 Tmem63b Tmem71 Tmem72
Tmem79 Tmem81 Tmem82 Tmem88 Tmem89 Tmem95 Tmod2 Tmprss12 Tmprss3 Tmsb4x Tmtc4 Tmx1 Tnf Tnfaip8 Tnfaip8l1 Tnfrsf13c Tnfrsf19 Tnfrsf1a Tnfrsf25 Tnfrsf4 Tnfrsf9 Tnfsf13 Tnip1 Tnmd Tnn
Tnnc1 Tnni1 Tnp2 Tns2 Tomm40 Tomm40l Tor1a Tpbg Tpcn1 Tpgs1 Tpgs2 Tpm4 Tpmt Tpst1 Tpx2 Trabd Trabd2b Tram1l1 Tram2 Trappc11 Trappc13 Trappc3 Trappc9 Trcg1 Trem2
Treml4 Treml6 Trhde Trim12a Trim12c Trim23 Trim24 Trim25 Trim29 Trim36 Trim43c Trim46 Trim52 Trim54 Trim56 Trim6 Trim63 Trim67 Trio Trip12 Trip4 Trmo Trmt10c Trmt1l Trmt61a
Trnp1 Trp53bp1 Trp53bp2 Trp53i11 Trp53inp1 Trpc4 Trpc5 Trpm3 Trpm4 Trpv3 Tsc1 Tsc22d1 Tsen34 Tsg101 Tshz3 Tsku Tsn Tsnax Tsnaxip1 Tspan17 Tspan32 Tspan6 Tspan9 Tspo2 Tspyl1
Tssc4 Tstd2 Tstd3 Tsx Ttc17 Ttc19 Ttc7 Ttll11 Ttll3 Ttpal Ttyh1 Tuba1a Tubb6 Tubg1 Tubg2 Tubgcp2 Tubgcp4 Tulp2 Tut4 Tut7 Twist1 Txn1 Txn2 Txndc2 Txnl4a
Txnl4b Txnrd1 Txnrd3 Uap1 Ubac2 Ubash3a Ubd Ube2a Ube2d2a Ube2e3 Ube2g2 Ube2q1 Ube2r2 Ube2t Ube2v1 Ube4b Ubiad1 Ubl4a Ublcp1 Ubtd1 Ubtf Ubxn10 Ubxn8 Ufl1 Ufsp1
Ugcg Uggt2 Ugp2 Ugt8a Unc119 Unc13a Unc5cl Unc79 Uncx Unkl Upf1 Upk1a Uqcr10 Uqcr11 Uroc1 Use1 Usp2 Usp21 Usp29 Usp6nl Usp9y Ust Utp14a Utp15 Utp18
Utp4 Uty Uxs1 Uxt Vamp1 Vamp4 Vamp7 Vapa Vars1 Vash1 Vash2 Vasp Vat1l Vax1 Vcan Vegfa Vegfb Veph1 Vezf1 Vgll2 Vipas39 Virma Vldlr Vmn1r-ps103 Vmn1r189
Vmn1r199 Vmn1r210 Vmn1r221 Vmn1r237 Vmn1r41 Vmn1r72 Vmn1r87 Vmn2r100 Vmn2r105 Vmn2r108 Vmn2r11 Vmn2r53 Vmn2r69 Vmn2r70 Vmn2r71 Vpreb1a Vps18 Vps25 Vps26c Vps37a Vps4a Vps52 Vrtn Vsig10 Vsir
Vsnl1 Vstm5 Vti1b Vwa2 Vwa5a Vwa7 Vwc2l Wasf3 Wdfy1 Wdfy2 Wdfy3 Wdr17 Wdr18 Wdr45 Wdr53 Wdr54 Wdr5b Wdr72 Wdr89 Wfdc18 Whrn Wipf1 Wiz Wnk4 Wnt1
Wnt10a Wnt10b Wnt3 Wnt3a Wnt6 Wnt7b Wnt9a Wrap53 Wsb2 Wwc1 Xab2 Xbp1 Xk Xkr5 Xkr6 Xlr5a Xlr5b Xpnpep2 Xpo6 Xrcc6 Xrra1 Xylb Yae1d1 Yars2 Ybx3
Yipf1 Yju2b Ypel2 Yrdc Ywhag Yy1 Zbed4 Zbtb14 Zbtb26 Zbtb32 Zbtb37 Zbtb4 Zbtb43 Zbtb46 Zbtb48 Zbtb7b Zc3h11a Zc3h12a Zc3h12c Zc3h7a Zcwpw1 Zdhhc13 Zdhhc14 Zdhhc2 Zdhhc22
Zdhhc24 Zdhhc3 Zfand2b Zfhx3 Zfp112 Zfp148 Zfp169 Zfp174 Zfp185 Zfp202 Zfp260 Zfp267 Zfp27 Zfp28 Zfp300 Zfp316 Zfp317 Zfp324 Zfp384 Zfp385b Zfp423 Zfp429 Zfp444 Zfp446 Zfp454
Zfp536 Zfp592 Zfp60 Zfp605 Zfp622 Zfp638 Zfp668 Zfp687 Zfp689 Zfp692 Zfp709 Zfp740 Zfp747l1 Zfp764 Zfp764l1 Zfp775 Zfp780b Zfp786 Zfp811 Zfp819 Zfp827 Zfp865 Zfp868 Zfp869 Zfp87
Zfp873 Zfp92 Zfp93 Zfp930 Zfp94 Zfp956 Zfp958 Zfr2 Zfta Zglp1 Zgpat Zhx2 Zic1 Zic2 Zik1 Zmat5 Zmiz1 Zmym3 Znrd2 Znrf1 Znrf4 Zpr1 Sp2 Zscan29 Zw10
Zwilch
